Organism: Homo sapiens
Source: Harmonizome dataset HMDB Metabolites of Enzymes
Set type: metabolite
Association: protein-metabolite associations by manual literature curation
Measurement: association by literature curation

Genes (34):
- APOA1 (apolipoprotein A1)
- APOA4 (apolipoprotein A4)
- APOA5 (apolipoprotein A5)
- APOB (apolipoprotein B)
- APOC3 (apolipoprotein C3)
- APOE (apolipoprotein E)
- CD36 (CD36 molecule (CD36 blood group))
- CEL (carboxyl ester lipase)
- CES1 (carboxylesterase 1)
- CETP (cholesteryl ester transfer protein)
- CPT1A (carnitine palmitoyltransferase 1A)
- CPT1B (carnitine palmitoyltransferase 1B)
- CPT2 (carnitine palmitoyltransferase 2)
- DGAT1 (diacylglycerol O-acyltransferase 1)
- DGAT2 (diacylglycerol O-acyltransferase 2)
- LIPA (lipase A, lysosomal acid type)
- LIPC (lipase C, hepatic type)
- LIPE (lipase E, hormone sensitive type)
- LIPF (lipase F, gastric type)
- LIPG (lipase G, endothelial type)
- LPL (lipoprotein lipase)
- MGLL (monoglyceride lipase)
- MOGAT1 (monoacylglycerol O-acyltransferase 1)
- MOGAT2 (monoacylglycerol O-acyltransferase 2)
- MOGAT3 (monoacylglycerol O-acyltransferase 3)
- MTTP (microsomal triglyceride transfer protein)
- P4HB (prolyl 4-hydroxylase subunit beta)
- PLB1 (phospholipase B1)
- PNLIP (pancreatic lipase)
- PNLIPRP1 (pancreatic lipase related protein 1)
- PNLIPRP2 (pancreatic lipase related protein 2 (gene/pseudogene))
- PNPLA3 (patatin like domain 3, 1-acylglycerol-3-phosphate O-acyltransferase)
- PNPLA4 (patatin like domain 4, phospholipase and triacylglycerol lipase)
- SLC27A1 (solute carrier family 27 member 1)

Set: TG(22:4(7Z,10Z,13Z,16Z)/20:2n6/22:5(7Z,10Z,13Z,16Z,19Z))
Link: http://www.hmdb.ca/metabolites/HMDB54799
